# positive regulation of Notch signaling pathway (GO:0045747)

Organism: Drosophila melanogaster
Source: FlyEnrichr library GO Biological Process 2018
Set type: genes annotated to a Gene Ontology biological process

Genes (38):
Tsp86D, EndoGI, Ehbp1, O-fut1, Tsp26A, eIF3f1, hbs, Arpc1, alpha4GT1, al, E(bx), neur, lqf, amx, eIF3h, C15, Hipk, Arp3, dx, Caf1-105, Tsp3A, CG31139, Chc, ebi, CoRest,
Brms1, rumi, e(r), shi, pzg, Nurf-38, dom, Rtf1, Usp10, N, Nipped-A, mib1, CRMP
